Organism: Homo sapiens
Source: Gene Ontology annotations
Aspect: molecular function
Evidence codes: IDA direct assay; IEA electronic annotation

Genes annotated directly (2):
- OS9 (OS9 endoplasmic reticulum lectin): enables, IDA (has input HSP90B1; part of ERAD pathway) PMID:24899641
- SYT1 (synaptotagmin 1): enables, IEA

GO term: glycosylation-dependent protein binding
Binding to a protein upon glycosylation of the target protein.
Identifier: GO:0140032
Parent terms: is a modification-dependent protein binding
